Set: Ganglioside GM2 (d18:1/16:0)
Species: Homo sapiens
Database: Harmonizome dataset HMDB Metabolites of Enzymes
Link: http://www.hmdb.ca/metabolites/HMDB04938
Set type: metabolite
Association: protein-metabolite associations by manual literature curation
Measurement: association by literature curation

Genes (51):
PLEKHA8, HEXB, CD1D, PIGQ, PIGX, PIGH, HEXA, PIGZ, GM2A, CD1C, PIGA, CD1E, PIGV, ST8SIA1, LBP, PIGK, LCT, PIGL, PIGB, PIGN, B3GALT4, NEU1, PIGY, ST3GAL5, PIGC,
CD1B, GPAA1, PIGW, NEU3, CPTP, GBA2, CD1A, PIGS, PIGM, GLTP, GLTPD2, GBGT1, NPC2, PIGG, B4GALNT1, PIGP, PIGT, NEU2, GLB1, PLEKHA8P1, NEU4, PIGF, B3GALT5, PIGU, PIGO,
B3GNT5
